PMC6308911-mmc1.xlsx-ENCODE IR IGH NGH-Unnamed 12 INSR
Homo sapiens, Enrichr library Rummagene kinases

Study: PMC6308911
Set type: gene sets mined from supplementary tables of open-access papers
Resource: https://rummagene.com/

Genes (88):
ACTG2 ACVR2A ADAM33 AKR1B1 ANO4 APOB APOL1 APOL2 AR ASGR1 AVPR1A BMI1 C7 CD1D COL12A1 COMMD3-BMI1 CYP19A1 CYP7B1 DYNC1I1 EFS ENC1 ENPP4 EPHB3 ETS2 FAM111A
GABRE GLIS1 GLYCTK GNG11 GPC1 GRB14 H1-3 HAPLN1 HIGD1A HSPB7 HTRA4 IER3IP1 IGF1 IGF2BP3 IL17RE ISM1 KAZALD1 KCNAB1 KLHL31 LIN7A LRFN4 LRRC4C MTUS1 MX1 MX2
NCKAP5 NTN4 OLFML1 PCMTD2 PLXDC2 RASL11A RC3H1 RGS20 RNPEP RPA2 RUNX1T1 SCN9A SCRN2 SCUBE3 SDK1 SERPINB9 SFRP4 SLC35A3 SLC7A2 SNRPE SPOCD1 SRSF10 STMN2 STON2 TAFA2
TBC1D1 TCF21 TERF1 TGFBR1 TMEM165 TMEM168 TPM2 TRIL TRIOBP TSPO TTC14 WDR41 ZNF704
